Organism: Xenopus tropicalis
Source: Gene Ontology annotations
Aspect: biological process
Evidence codes: IBA biological aspect of ancestor; IEA electronic annotation

Genes annotated directly (1):
- nat10 (N-acetyltransferase 10 (GCN5-related)): acts upstream of or within, IEA | involved in, IBA

GO term: rRNA acetylation involved in maturation of SSU-rRNA
Any rRNA acetylation that is involved in maturation of SSU-rRNA.
Identifier: GO:1904812
Synonyms: rRNA acetylation involved in SSU-rRNA maturation
Parent terms: is a rRNA acetylation; part of maturation of SSU-rRNA
